phagosomal
Homo sapiens, Harmonizome dataset GeneRIF Biological Term Annotations

Set type: biological term
Association: gene-biological term associations from literature-supported statements describing functions of genes
Measurement: association by literature curation

Genes (15):
SNX3, PLA2G4A, CFTR, IL1B, TLR8, MRC1, CDC42, TLR2, CTSB, SNAP23, PIK3R1, CYBB, IFNB1, SPHK1, NLRP3
